Transcription factor: ZNF891 (zinc finger protein 891)
Species: Homo sapiens
Database: ChEA3 tissue library, colon
Content: genes co-expressed with the factor in samples of this tissue

Co-expressed genes (300):
ZNF383, SSTR2, PGBD4, ZNF382, FAM228B, CCDC122, ZNF26, ZNF445, ZBTB8B, CLN5, CYB5R5, CYP4F8, SAG, ZNF774, CACNA1A, ZNF527, ZSCAN30, TTC7B, RP5-1000K24.2, KLRD1, FRRS1L, MCF2L2, NANOG, KCNB1, HNRNPA1P54,
MTO1, C2orf92, HTN1, ADAM32, USP8, SLC35E3, INTU, CCDC144A, MYLK3, RP11-307A17.2, PKD1L2, SHISA9, FAM227A, RP11-169L17.3, SEC14L6, RPS6KA5, RP11-586D19.1, TMEM192, PCDHA4, ZNF562, TCF23, RP11-58E21.1, WTIP, SLC7A14, GTF2IP7,
SCAND2P, KIF6, CFAP251, OLA1P3, ZNF850, ACBD7, TRMT9B, TOGARAM2, KYNU, FGF13, ZNF675, NPFFR1, ZFP14, KIAA2012, CFAP92, AP4S1, CFAP74, WHAMMP3, SLC36A2, TCTN1, YWHAQP5, MORN3, RILPL1, CCDC30, TSPAN10,
FAM221A, KIR3DX1, ZNF426, PLEKHA5, WDPCP, FTO, SCD5, ADGRD2, ATXN3, ZNF506, ZKSCAN3, DNAL1, ZNF793, LDHAL6CP, ZNF419, SRD5A1, CFAP69, MAGI2, FAM153CP, DRC8, OR7D2, GALR1, GLB1L3, ZNF765, ZNF8,
ZFP42, CYP1A2, SLC47A1, WDR31, CA5B, SLC1A6, CTD-2554C21.2, ASB3, CYP17A1, PLEKHD1, ZNF554, EFCAB6, CACNG8, OPRM1, FAM241A, TPTE2P2, SLITRK5, ZNF667, PARP15, ZNF493, CYP46A1, MTRFR, TCAF2, NOS2P3, MGAT4C,
TMEM213, RAD51D, TNFRSF9, C2orf81, SFXN2, SCRG1, PLA2G2C, CFAP221, CCL16, POU5F2, SLC19A4P, PPP5D1P, SPTLC3, FRK, LCLAT1, ZC3H11D, AC110926.4, ZNF713, SLC16A10, CSMD3, ZYG11A, FBXO15, HELB, CCDC125, ERVW-1,
ZNF385C, ADCY2, ZNF470, AP006285.1, AP006285.2, ZNF37BP, TMC2, OPA3, SLFN12L, SV2B, ZNF480, TMEM78, LIN28A, ASPA, DENND2C, SPATA6L, ZNF333, ZNF716, ARHGAP28, UNC80, MLANA, ZNF101, CFAP107, PDE4DIP, CEACAM22P,
RHD, TTC34, ZNF268, HTN3, TRIM73, ZNF791, ZNF605, KCNG4, CSPG4P12, RP11-624J6.2, P2RX5-TAX1BP3, ZNF225, ZNF766, EFCAB12, CRX, YIPF4, ZNF583, TEX9, TMEM116, EYS, MPV17L, CHST12, PUS7L, AP002962.1, ZNF726,
C2CD3, FBXO48, ZNF626, XKR5, TMEM212, ZNF826P, SLC4A8, BSND, PDE11A, ORC4, RNF115, LLNLF-187D8.1, POTEC, RP11-111M22.2, RBM22P2, SVOP, TRIM72, FAM186A, CYSLTR1, CFLAR, CIMIP5, L2HGDH, DMC1, LRCH3, ZDHHC15,
NEGR1, ATP6V0A2, RP11-386I23.1, SZT2, IQCF3, GPR137C, NKAP, CCDC144BP, NXNL2, PRND, ZNF431, UNC13C, KCNA7, ZNF19, KIAA1328, CFAP97D1, KCNV1, RPAP2, BEND2, ADAMTSL3, NPAP1, ZNF788P, C12orf60, FAM47E, RP11-74M13.4,
ORAI2, ZNF99, AC008132.13, TMPRSS11B, AS3MT, PRDM14, TERB1, CCDC38, MIPOL1, DYNAP, CEP89, VWA5B1, AACS, CRPPA, ZBTB8A, CPAMD8, ZNF670-ZNF695, CA6, SRGAP1, GPALPP1, SCART1, ST8SIA5, TPH2, CTB-167G5.6, PLEKHA1,
CTD-2311M21.2, CA5A, GLIPR1L2, SCLY, CCDC169, PCDHGA8, ZNF780A, STK33, HYDIN, DMAC2L, ANKRD20A19P, TIGD1, XRCC2, AP003068.18, LYRM7, TRAPPC3L, CACNB4, CNR2, SLC36A3, SLC27A5, CNDP1, RIPPLY3, CASP14, SULT1C5P, PXMP4
